# DNA-binding transcription factor activity (part 3 of 3)

Organism: Arabidopsis thaliana
Source: Gene Ontology annotations
Aspect: molecular function
Evidence codes: EXP inferred from experiment; IBA biological aspect of ancestor; IDA direct assay; IEA electronic annotation; IMP mutant phenotype; IPI physical interaction; ISS sequence or structural similarity; NAS non-traceable author statement; TAS traceable author statement

A transcription regulator activity that modulates transcription of gene sets via selective and non-covalent binding to a specific double-stranded genomic DNA sequence (sometimes referred to as a motif) within a cis-regulatory region. Regulatory regions include promoters (proximal and distal) and enhancers. Genes are transcriptional units, and include bacterial operons.

Genes annotated directly, continued:
- HAT9: enables, IBA; ISS PMID:11118137
- DOF6: enables, IEA; IBA; ISS PMID:11118137; ISS PMID:12475498
- AT5G46910: enables, ISS PMID:11118137
- bbx23: enables, ISS PMID:11118137
- AGL33: enables, ISS PMID:11118137; ISS PMID:12837945
- CDF1: enables, IDA PMID:22628657; IEA; IBA; ISS PMID:11118137; 1 more
- AXR3: enables, ISS PMID:11118137
- SHN2: enables, IDA PMID:21637781; IEA; IBA; ISS PMID:11118137
- RR21: enables, IEA; IBA; ISS PMID:11118137
- IAA2: enables, ISS PMID:11118137
- MYB16: enables, ISS PMID:11118137
- SCL1: enables, IBA; ISS PMID:11118137
- RAP2.2: enables, TAS PMID:9192694; IEA; IBA; ISS PMID:11118137
- NF-YA4: enables, IEA; ISS PMID:11118137
- HB17: enables, IBA; ISS PMID:11118137
- HAT1: enables, IBA; ISS PMID:11118137
- MYB122: enables, ISS PMID:11118137
- AT2G47890: enables, ISS PMID:11118137
- AT2G22200: enables, IEA; ISS PMID:11118137
- NF-YB2: enables, ISS PMID:11118137
- GATA26: enables, ISS PMID:11118137
- AHL1: enables, IDA PMID:39136690; IBA
- AT4G16430: enables, IEA; IBA; ISS PMID:11118137; ISS PMID:12679534
- TCP20: enables, IDA PMID:12631321; IEA; IBA; ISS PMID:11118137
- BZR1: enables, IDA PMID:21074725; IEA; IBA
- AT3G10470 (C2H2-type zinc finger family protein): enables, ISS PMID:11118137
- BZIP24: enables, IEA; ISS PMID:11118137; ISS PMID:11906833
- HDG12: enables, ISS PMID:11118137
- ATE2F2: enables, IDA PMID:21771121; ISS PMID:11118137
- GATA1 (GATA transcription factor 1): enables, ISS PMID:11118137
- AT1G68360: enables, IPI with GIS, GIS2 PMID:25640859; IBA; ISS PMID:11118137
- AT3G02790: enables, ISS PMID:11118137
- AT1G05805: enables, IEA; ISS PMID:11118137; ISS PMID:12679534
- AT5G65320: enables, ISS PMID:11118137; ISS PMID:12679534
- NAC105: enables, ISS; IBA; ISS PMID:11118137
- AGL46 (AGAMOUS-like 46): enables, ISS PMID:11118137; ISS PMID:12837945
- EIN3: enables, TAS PMID:12606727; IDA PMID:18466304; IDA PMID:23795294; TAS PMID:9215635; 4 more
- AGL15: enables, IDA PMID:27513887; IEA; ISS PMID:11118137; ISS PMID:12837945
- HAT3.1: enables, ISS PMID:11118137
- AT3G19070 (Homeodomain-like superfamily protein): enables, IEA; IBA; ISS PMID:11118137
- SVP: enables, TAS PMID:10758486; IEA; ISS PMID:10758486; ISS PMID:11118137; 1 more
- NF-YC2: enables, ISS PMID:11118137; ISS PMID:9662544
- GATA16: enables, ISS PMID:11118137
- MYB79: enables, IEA; ISS PMID:11118137
- FMA: enables, IEA; ISS PMID:11118137; ISS PMID:12679534
- bZIP58: enables, IEA; ISS PMID:11118137; ISS PMID:11906833
- AT-HSFA7B: enables, IEA; IBA; ISS PMID:11118137
- AGL64: enables, ISS PMID:11118137; ISS PMID:12837945
- DOF2: enables, IEA; IBA; ISS PMID:11118137; ISS PMID:12475498
- AGL102: enables, ISS PMID:11118137; ISS PMID:12837945
- NAC13: enables, IDA PMID:24045019; IBA; ISS PMID:11118137
- ALC: enables, IMP PMID:24004048; IBA; ISS PMID:11118137; ISS PMID:11747817; 1 more
- IAA8: enables, ISS PMID:11118137
- WOX2: enables, IEA; ISS PMID:11118137
- NAC045: enables, IBA; ISS PMID:11118137
- HSF4: enables, IEA; IBA; ISS PMID:11118137
- AT2G20400: enables, IEA; ISS PMID:11118137
- WRKY48: enables, IEA; IBA; ISS PMID:10785665; ISS PMID:11118137
- AT5G28300 (Duplicated homeodomain-like superfamily protein): enables, ISS PMID:11118137
- DPA4: enables, IEA; IBA; ISS PMID:11118137
- RDM4: enables, IMP PMID:20010803; IBA
- AGL77: enables, ISS PMID:12837945
- AT2G13960: enables, ISS PMID:11118137
- WRI1: enables, IEA; IBA; ISS PMID:11118137; ISS PMID:15500472
- ESE2 (Integrase-type DNA-binding superfamily protein): enables, IEA; ISS PMID:11118137
- AT3G60490: enables, IEA; ISS PMID:11118137
- NUC (C2H2-like zinc finger protein): enables, IDA PMID:25929516; IMP PMID:26494755; IBA; ISS PMID:11118137
- AT1G26610 (C2H2-like zinc finger protein): enables, ISS PMID:11118137
- LATE: enables, ISS PMID:11118137
- BEE2: enables, IBA; ISS PMID:11118137; ISS PMID:12679534
- DPBF2: enables, IEA; ISS PMID:11118137; ISS PMID:11906833
- ARF15: enables, ISS PMID:11118137
- AT1G10610: enables, IBA; ISS PMID:11118137; ISS PMID:12679534
- SHR: enables, TAS PMID:16640459; IBA; ISS PMID:10850497; ISS PMID:11118137
- MYB3R-4: enables, ISS PMID:11118137
- OBP1: enables, IEA; IBA; ISS PMID:11118137; ISS PMID:12475498
- WRKY56: enables, IEA; IBA; ISS PMID:10785665; ISS PMID:11118137
- YAB2: enables, ISS PMID:11118137
- ERF-1: enables, TAS PMID:10715325; IEA; IBA; ISS PMID:11118137
- AT5G01860: enables, ISS PMID:11118137
- HAM2: enables, IBA; ISS PMID:11118137
- HB18: enables, IBA; ISS PMID:11118137
- WRKY22: enables, IEA; IBA; ISS PMID:10785665; ISS PMID:11118137
- EEL: enables, TAS PMID:12084834; IEA; ISS PMID:11118137; ISS PMID:11906833
- NF-YA6: enables, IEA; ISS PMID:11118137
- WRKY3: enables, IEA; IBA; ISS PMID:10785665; ISS PMID:11118137
- ZFP4 (zinc finger protein 4): enables, ISS PMID:11118137
- IAA9 (indole-3-acetic acid inducible 9): enables, ISS PMID:11118137; ISS PMID:9342315
- ATMYC1 (basic helix-loop-helix (bHLH) DNA-binding superfamily protein): enables, ISS PMID:11118137; ISS PMID:12679534
- SOM: enables, ISS PMID:11118137
- AT1G33760: enables, IEA; ISS PMID:11118137
- WRKY26: enables, IEA; IBA; ISS PMID:10785665; ISS PMID:11118137
- WRKY12: enables, IEA; IBA; ISS PMID:11118137
- FWA: enables, ISS PMID:11118137
- RKD4: enables, IEA; ISS PMID:11118137
- AT1G72740: enables, ISS PMID:11118137
- RKD1: enables, IEA; ISS PMID:11118137
- BBX8: enables, ISS PMID:11118137
- AT2G12900: enables, IEA; IBA; ISS PMID:11118137; ISS PMID:11906833
- AGL12 (AGAMOUS-like 12): enables, IEA; ISS PMID:11118137; ISS PMID:12837945
- RHD6: enables, IEA; ISS PMID:12679534
- AT3G13000: enables, ISS PMID:11118137
- AGL8: enables, IEA; ISS PMID:11118137; ISS PMID:12837945
- MYB7: enables, ISS PMID:11118137
- WRKY53: enables, IMP PMID:17096590; IEA; IBA; ISS PMID:10785665; 1 more
- AGL61: enables, ISS PMID:11118137; ISS PMID:12837945
- MYB3R-3: enables, ISS PMID:11118137
- AS1: enables, ISS PMID:11118137; ISS PMID:11882937
- MYB62: enables, IEA; ISS PMID:11118137; ISS PMID:9839469
- TCP17: enables, IEA; IBA; ISS PMID:11118137
- AT5G66770 (GRAS family transcription factor): enables, IBA; ISS PMID:11118137
- AT3G45260: enables, IDA PMID:24821766; IBA; ISS PMID:11118137
- AT3G49950: enables, IBA; ISS PMID:11118137
- AT5G51190: enables, IEA; IBA; ISS PMID:11118137
- bZIP19: enables, IEA; ISS PMID:11118137; ISS PMID:11906833
- bHLH071: enables, ISS PMID:11118137; ISS PMID:12679534
- AGL49: enables, ISS PMID:11118137; ISS PMID:12837945
- NST1: enables, IBA; ISS PMID:11118137
- ARR11: enables, IDA PMID:12610214; IEA; IBA; ISS PMID:11118137
- TAC1 (telomerase activator1): enables, IMP PMID:17220202; IBA
- WRKY9: enables, IEA; IBA; ISS PMID:10785665; ISS PMID:11118137
- BHLH100: enables, IEA; ISS PMID:11118137; ISS PMID:12679534
- BBX15: enables, ISS PMID:11118137
- ERF14: enables, TAS PMID:9687012; IEA; IBA; ISS PMID:11118137
- AT1G70000: enables, IDA PMID:26576746; ISS PMID:11118137
- AP1: enables, IEA; ISS PMID:11118137; ISS PMID:12837945
- AT4G29930: enables, IBA; ISS PMID:11118137; ISS PMID:12679534
- WRKY10: enables, IDA PMID:23505389; IEA; IBA; ISS PMID:10785665; 1 more
- GBF1: enables, IEA; ISS PMID:11118137; ISS PMID:11906833
- AT1G77640: enables, IEA; ISS PMID:11118137
- AT5G52020: enables, IEA; ISS PMID:11118137
- AGL103: enables, ISS PMID:12837945
- GL2: enables, ISS PMID:11118137; ISS PMID:7926739
- WRKY21: enables, IEA; IBA; ISS PMID:10785665; ISS PMID:11118137
- AT5G05550 (sequence-specific DNA binding transcription factor): enables, ISS PMID:11118137
- TRB2: enables, ISS PMID:11118137
- PIL2: enables, IEA; IBA; ISS PMID:12679534
- MYB45: enables, ISS PMID:11118137
- CUC2: enables, IBA; ISS PMID:11118137; ISS PMID:12175016
- HSFA1E: enables, IEA; IBA; ISS PMID:11118137
- EDF3: enables, IEA; IBA; ISS PMID:11118137
- AT1G35490: enables, ISS PMID:11118137
- GATA6: enables, ISS PMID:11118137
- HB20: enables, IEA; ISS PMID:11118137
- AT3G20640: enables, IEA; ISS PMID:12679534
- IAA33 (indole-3-acetic acid inducible 33): enables, ISS PMID:11118137
- SR1: enables, IDA PMID:28351986
- MAF3: enables, IEA; ISS PMID:11118137; ISS PMID:12724541; ISS PMID:12837945
- AT4G20970: enables, IEA; ISS PMID:11118137; ISS PMID:12679534
- WRKY14: enables, IEA; IBA; ISS PMID:10785665; ISS PMID:11118137
- MYB119: enables, ISS PMID:11118137
- WRKY2: enables, IEA; IBA; ISS PMID:10785665; ISS PMID:11118137
- AT4G01280: enables, ISS PMID:11118137
- BMY2: enables, IDA PMID:21487098; IBA
- AT3G60580: enables, ISS PMID:11118137
- COL2 (CONSTANS-like 2): enables, ISS PMID:11118137; ISS PMID:11359606
- INO: enables, ISS PMID:10601041; ISS PMID:11118137
- MYB10: enables, ISS PMID:11118137
- CDF2: enables, IEA; IBA; ISS PMID:11118137; ISS PMID:12475498
- AT2G13150: enables, IEA; IBA; ISS PMID:11118137; ISS PMID:11906833
- HMG: enables, ISS PMID:11118137
- AT2G37000: enables, IEA; IBA; ISS PMID:11118137
- UNE10: enables, IDA PMID:31732705; IBA; ISS PMID:11118137; ISS PMID:12679534
- TCP14: enables, IDA PMID:31604812; IEA; IBA; ISS PMID:11118137
- NAC042: enables, IBA; ISS PMID:11118137
- B70: enables, IEA; ISS PMID:12679534
- RHL41: enables, ISS PMID:11118137
- JMJD5: enables, IPI with FT PMID:25132385
- GATA12: enables, ISS PMID:11118137
- CEJ1: enables, IEA; ISS PMID:11118137
- AREB3: enables, TAS PMID:10760247; TAS PMID:11019812; IEA; ISS PMID:11118137; 1 more
- AIL6: enables, TAS PMID:10948255; IEA; IBA; ISS PMID:11118137
- TCP12: enables, IEA; IBA; ISS PMID:11118137
- bZIP16: enables, IEA; ISS PMID:11118137; ISS PMID:11906833
- AGL17: enables, IEA; ISS PMID:11118137; ISS PMID:12837945; ISS PMID:7549482
- EMF2: enables, ISS PMID:11118137
- DOF4.5: enables, IEA; IBA; ISS PMID:11118137; ISS PMID:12475498
- NAI1: enables, ISS PMID:11118137; ISS PMID:12679534
- NF-YB6: enables, ISS PMID:11118137
- RSL2: enables, IEA; ISS PMID:11118137; ISS PMID:12679534
- NF-YB11: enables, ISS PMID:11118137
- AT5G56960: enables, ISS PMID:11118137; ISS PMID:12679534
- AT4G25400: enables, IEA; ISS PMID:11118137; ISS PMID:12679534
- bHLH093 (beta HLH protein 93): enables, IBA; ISS PMID:11118137; ISS PMID:12679534
- MYB30 (myb domain protein 30): enables, IDA PMID:32371543; ISS PMID:10571865; ISS PMID:11118137
- MYB113: enables, ISS PMID:11118137
- BLH1: enables, IBA; ISS PMID:11118137
- MYB5: enables, ISS PMID:11118137
- AT1G22190: enables, IEA; ISS PMID:11118137
- RR10: enables, IDA PMID:12215502; IEA; IBA; ISS PMID:11118137
- MBF1C: enables, TAS PMID:9687012
- MUTE: enables, IEA; ISS PMID:11118137; ISS PMID:12679534
- SEP3: enables, TAS PMID:11439126; IEA; ISS PMID:11118137; ISS PMID:12837945
- PHR1: enables, IDA PMID:41388710; IEA; ISS PMID:11118137
- SPL4: enables, IEA; ISS PMID:11118137
- BBX17: enables, ISS PMID:11118137
- AT5G23650: enables, IBA; ISS PMID:11118137
- SGR5: enables, ISS PMID:11118137
- RKD3: enables, IEA; ISS PMID:11118137
- HAT2: enables, IBA; ISS PMID:11118137
- ICE1: enables, IBA; ISS PMID:11118137; ISS PMID:12679534
- DAG2: enables, IEA; IBA; ISS PMID:11118137; ISS PMID:12475498
- HBI1: enables, IBA; ISS PMID:11118137; ISS PMID:12679534
- HAT14: enables, IBA; ISS PMID:11118137
- AT4G37180: enables, IEA; IBA; ISS PMID:11118137
- AT4G35270: enables, IEA; ISS PMID:11118137
- EDA31: enables, ISS PMID:11118137
- MYB12: enables, ISS PMID:11118137
- MYB74: enables, ISS PMID:11118137
- TT2: enables, ISS PMID:11118137; ISS PMID:11549766
- HSFA2: enables, IDA PMID:30778176; IEA; IBA; ISS PMID:11118137
- BPC2: enables, IDA PMID:21108821; IBA
- PIL1: enables, IEA; IBA; ISS PMID:11118137; ISS PMID:12679534
- bHLH121: enables, IEA; ISS PMID:11118137; ISS PMID:12679534
- BBX32: enables, ISS PMID:11118137
- FBH4: enables, IDA PMID:33963081; IEA; ISS PMID:11118137; ISS PMID:12679534
- NAC019: enables, IDA PMID:15319476; IBA; IEA; ISS PMID:11118137
- MYB81: enables, IBA; ISS PMID:11118137
- TCP9: enables, IEA; IBA; ISS PMID:11118137
- NF-YC7: enables, ISS PMID:11118137
- CGA1: enables, ISS PMID:11118137
- IAA19: enables, ISS PMID:11118137
- BZIP17: enables, IEA; ISS PMID:11118137; ISS PMID:11906833
- LSD1: enables, TAS PMID:10571865
- NF-YA5: enables, IEA; ISS PMID:11118137
- EGL3: enables, ISS PMID:11118137; ISS PMID:12679534; ISS PMID:12917293
- HSFA3: enables, IEA; IBA; ISS PMID:11118137
- AT5G52660: enables, ISS PMID:11118137
- TDF1: enables, IBA; ISS PMID:11118137
- AT3G11280: enables, ISS PMID:11118137
- RD26: enables, IDA PMID:15319476; IBA; IEA; ISS PMID:11118137
- SOG1: enables, IEA; ISS PMID:11118137
- ASIL2: enables, ISS PMID:11118137
- AT4G09450: enables, ISS PMID:11118137
- AT1G09250: enables, ISS PMID:12679534
- WRKY13: enables, IDA PMID:32179630; IEA; IBA; ISS PMID:10785665; 1 more
- NF-YB1: enables, ISS PMID:11118137
- MYB99: enables, ISS PMID:11118137
- NAC001: enables, IBA; ISS PMID:11118137
- RR13: enables, IEA; IBA; ISS PMID:11118137
- BBM: enables, TAS PMID:10948255; IEA; IBA; ISS PMID:11118137
- ARF6: enables, ISS PMID:11118137
- AT2G31215: enables, ISS PMID:12679534
- AT5G10120 (Ethylene insensitive 3 family protein): enables, IEA; IBA; ISS PMID:11118137
- AGL48: enables, ISS PMID:11118137; ISS PMID:12837945
- AGL83: enables, ISS PMID:12837945
- RBE: enables, IBA; ISS PMID:11118137
- UNE12: enables, IEA; ISS PMID:11118137; ISS PMID:12679534
- JAG (C2H2 and C2HC zinc fingers superfamily protein): enables, IEA; ISS PMID:14973281
- NAC062: enables, IDA PMID:19947982; IBA; ISS PMID:11118137
- AT3G16280 (Integrase-type DNA-binding superfamily protein): enables, IEA; ISS PMID:11118137
- FIE: enables, ISS PMID:11118137
- MYB95: enables, ISS PMID:11118137
- EBP: enables, IMP PMID:10571872; IDA PMID:15980186; TAS PMID:9192694; IEA; 2 more
- RR12: enables, IEA; IBA; ISS PMID:11118137
- DOF1: enables, IEA; IBA; ISS PMID:11118137; ISS PMID:12475498
- LD: enables, TAS PMID:10363371; TAS PMID:7907507
- BBX14: enables, ISS PMID:11118137
- BIM2: enables, IEA; IBA; ISS PMID:11118137; ISS PMID:12679534
- ZFP10: enables, IBA; ISS PMID:11118137
- MYB46: enables, IDA PMID:17890373; ISS PMID:11118137
- BHLH101 (basic helix-loop-helix (bHLH) DNA-binding superfamily protein): enables, IEA; ISS PMID:11118137; ISS PMID:12679534
- AT1G31310: enables, ISS PMID:11118137
- RL6: enables, IEA; ISS PMID:11118137
- SE: enables, ISS PMID:11118137
- RAP2.7: enables, TAS PMID:10948255; TAS PMID:9192694; IEA; IBA; 1 more
- BLH4 (BEL1-like homeodomain 4): enables, IBA; ISS PMID:11118137
- VIP1: enables, IDA PMID:19820165; IDA PMID:22452852; IEA; IBA; 2 more
- NAC083: enables, IBA; ISS PMID:11118137
- HSF A4A: enables, IEA; IBA; ISS PMID:11118137
- NAC053: enables, IDA PMID:22313226; IBA; ISS PMID:11118137
- AtHB23: enables, IEA; ISS PMID:11118137
- ERF5: enables, TAS PMID:10715325; IEA; IBA; ISS PMID:11118137
- HDG1: enables, ISS PMID:11118137
- AGL23: enables, ISS PMID:11118137; ISS PMID:12837945
- CRF7 (Integrase-type DNA-binding superfamily protein): enables, IEA; IBA; ISS PMID:11118137
- ATCTH: enables, ISS PMID:11118137
- AT5G26630: enables, ISS PMID:12837945
- FHY3: enables, IDA PMID:18033885
- AT5G61620: enables, IBA; ISS PMID:11118137
- AT2G31210: enables, ISS PMID:11118137; ISS PMID:12679534
- MYB9: enables, IDA PMID:32246506; ISS PMID:11118137
- AT1G48150: enables, ISS PMID:12837945
- AT1G69170 (Squamosa promoter-binding protein-like (SBP domain) transcription factor family protein): enables, ISS PMID:11118137
- AT1G47655: enables, IEA; IBA; ISS PMID:11118137; ISS PMID:12475498
- NF-YC1: enables, ISS PMID:11118137; ISS PMID:9662544
- WOX10: enables, IEA; IBA; ISS PMID:11118137
- RR19: enables, IEA; IBA; ISS PMID:11118137
- RAP2.6 (uncharacterized protein): enables, TAS PMID:9192694; IEA; IBA; ISS PMID:11118137
- DEL1: enables, ISS PMID:11118137
- ELF3: enables, ISS PMID:10571046
- VRN2: enables, ISS PMID:11118137
- SEP4: enables, IEA; ISS PMID:11118137; ISS PMID:12837945
- WRKY24: enables, IEA; IBA; ISS PMID:10785665; ISS PMID:11118137
- PCL1: enables, IEA; IBA; ISS PMID:11118137
- FBH2: enables, IEA; ISS PMID:11118137; ISS PMID:12679534
- NF-YA10: enables, IEA; ISS PMID:11118137
- AT2G31730: enables, IEA; ISS PMID:12679534
- BBX19 (B-box type zinc finger family protein): enables, ISS PMID:11118137
- FEZ: enables, IBA; ISS PMID:11118137
- AGL58: enables, ISS PMID:11118137; ISS PMID:12837945
- MYB104: enables, ISS PMID:11118137
- AT5G07580: enables, TAS PMID:9687012; IEA; IBA; ISS PMID:11118137
- NAC100: enables, IBA; ISS PMID:11118137
- MYBR1: enables, IDA PMID:23067202; IDA PMID:23603962; ISS PMID:11118137
- MYB24: enables, IEA; ISS PMID:11118137
- RR1: enables, IDA PMID:11135105; IEA; IBA; ISS PMID:11118137
- KAN3 (Homeodomain-like superfamily protein): enables, IBA; ISS PMID:11118137
- TGA1: enables, IEA; IBA; ISS PMID:11118137; ISS PMID:11906833
- BZO2H1: enables, IDA PMID:12657652; IDA PMID:16810321; IEA; IBA; 2 more
- AT5G60470: enables, IBA; ISS PMID:11118137
- MYB64: enables, ISS PMID:11118137
- ABI5: enables, TAS PMID:10760247; TAS PMID:11019812; IEA; ISS PMID:11118137; 1 more
- AT1G80580: enables, TAS PMID:9687012; IEA; IBA; ISS PMID:11118137
- WRKY65: enables, IEA; IBA; ISS PMID:10785665; ISS PMID:11118137
- AT2G21235: enables, IEA; IBA; ISS PMID:11906833
- PLT2: enables, IEA; IBA; ISS PMID:11118137
- AT2G35640 (Homeodomain-like superfamily protein): enables, ISS PMID:11118137
- AGL16: enables, IEA; ISS PMID:11118137; ISS PMID:12837945
- AT5G47390: enables, IDA (has input DFL1) PMID:25920996; IBA; IEA; ISS PMID:11118137
- LIL3:1 (Chlorophyll A-B binding family protein): enables, ISS PMID:11118137
- WOX13: enables, IDA PMID:34730809; IEA; IBA; ISS PMID:11118137
- TINY2: enables, IEA; ISS PMID:11118137
- COL3: enables, ISS PMID:11118137
- AT5G23280: enables, IEA; IBA; ISS PMID:11118137
- HSFA1D: enables, IEA; IBA; ISS PMID:11118137
- PC-MYB1: enables, TAS PMID:10482656; ISS PMID:11118137
- ERF71: enables, IEA; IBA; ISS PMID:11118137
- PEI1: enables, ISS PMID:11118137
- TCP5: enables, IEA; IBA; ISS PMID:11118137
- AT4G16610: enables, ISS PMID:11118137
- BZIP25: enables, IDA PMID:12657652; IEA; IBA; ISS PMID:11118137; 1 more
- KNAT3 (homeobox protein knotted-1-like 3): enables, IBA; ISS PMID:11118137
- AT1G77200: enables, IEA; ISS PMID:11118137
- AT1G21340: enables, IEA; IBA; ISS PMID:11118137; ISS PMID:12475498
- HMGB2: enables, ISS PMID:11118137
- AT2G34450: enables, ISS PMID:11118137
- ARF10 (auxin response factor 10): enables, ISS PMID:11118137
- AT3G06590: enables, IDA PMID:24009530; ISS PMID:12679534
- MYB72 (myb domain protein 72): enables, ISS PMID:11118137
- TCP4: enables, IEA; IBA; ISS PMID:11118137
- WRKY46: enables, IEA; IBA; ISS PMID:10785665; ISS PMID:11118137
- TRB1 (telomere repeat binding factor 1): enables, ISS PMID:11118137
- RGE1 (basic helix-loop-helix (bHLH) DNA-binding superfamily protein): enables, IEA; ISS PMID:11118137; ISS PMID:12679534
- AGL55: enables, ISS PMID:12837945
- MYB108: enables, IEA; ISS PMID:11118137
- MYB97: enables, IDA PMID:24278028; IBA; IEA; ISS PMID:11118137
- AT5G65130: enables, IEA; ISS PMID:11118137
- AT1G44830: enables, IEA; ISS PMID:11118137
- AT4G03090: enables, IDA PMID:31919300; IBA
- CUC3: enables, IBA; ISS PMID:11118137
- ZFP8: enables, IEA; ISS PMID:11118137
- AT2G02060: enables, IEA; ISS PMID:11118137
- AT3G17100: enables, ISS PMID:11118137; ISS PMID:12679534
- TLP4: enables, ISS PMID:11118137
- NAC3: enables, IDA PMID:15319476; IDA PMID:16359384; IDA PMID:21303842; IBA; 3 more
- EDM2: enables, ISS PMID:17253987
- PAP1: enables, TAS PMID:15807784; ISS PMID:11118137
- AT3G53820: enables, IBA; ISS PMID:11118137
- NF-YC3: enables, ISS PMID:11118137
- AT2G38090: enables, ISS PMID:11118137
- AT1G64530: enables, IEA; ISS PMID:11118137
- NF-YA9: enables, IEA; ISS PMID:11118137
- AT1G72210: enables, ISS PMID:11118137; ISS PMID:12679534
- AT1G64380: enables, IEA; ISS PMID:11118137
- AT1G36060: enables, IDA PMID:24177687; IEA; ISS PMID:11118137
- WRKY4: enables, IEA; IBA; ISS PMID:10785665; ISS PMID:11118137
- STM: enables, IBA; ISS PMID:11118137
- IAA11: enables, ISS PMID:11118137
- AGL79: enables, IEA; ISS PMID:12837945
- DOF4.4: enables, IEA; IBA; ISS PMID:11118137; ISS PMID:12475498
- MYB115: enables, IDA PMID:27681170; ISS PMID:11118137
- PYE: enables, IDA PMID:20675571; IBA; ISS PMID:11118137; ISS PMID:12679534
- E2F3: enables, ISS PMID:11118137
- AGL13: enables, IEA; ISS PMID:11118137; ISS PMID:12837945
- NF-YA3: enables, IEA; ISS PMID:11118137
- CAL: enables, TAS PMID:7824951; IEA; ISS PMID:11118137; ISS PMID:12837945
- GATA10: enables, ISS PMID:11118137
- EIL2: enables, IEA; IBA; ISS PMID:11118137
- ARF4: enables, ISS PMID:11118137
- AGL30: enables, ISS PMID:11118137; ISS PMID:12837945
- NAC074: enables, ISS PMID:11118137
- AIB: enables, IDA PMID:17828375; IEA; IBA; ISS PMID:11118137; 1 more
- BEE3: enables, IBA; ISS PMID:11118137; ISS PMID:12679534
- HSFA6B: enables, IEA; IBA; ISS PMID:11118137
- NAC057: enables, IBA; ISS PMID:11118137
- NGA3: enables, IEA; IBA; ISS PMID:11118137
- MYB61: enables, IDA PMID:22708996; ISS PMID:11118137
- NAC016: enables, IBA; ISS PMID:11118137
- PIL6: enables, IEA; IBA; ISS PMID:11118137; ISS PMID:12679534
- NF-YB3: enables, ISS PMID:11118137
- AGL59: enables, ISS PMID:11118137; ISS PMID:12837945
- AT4G29000: enables, ISS PMID:11118137
- AT5G10570 (basic helix-loop-helix (bHLH) DNA-binding superfamily protein): enables, IBA; ISS PMID:11118137; ISS PMID:12679534
- IAA14: enables, ISS PMID:11118137
- CCA1: enables, ISS PMID:11118137
- AT4G16150: enables, IDA PMID:28351986
- AT3G16350: enables, ISS PMID:11118137
- AGL80: enables, ISS PMID:11118137; ISS PMID:12837945
- AT5G44080: enables, IEA; ISS PMID:11118137; ISS PMID:11906833
- AGL43: enables, ISS PMID:12837945
- MEE47: enables, ISS PMID:11118137
- AT5G38620 (MADS-box transcription factor family protein): enables, ISS PMID:12837945
- ARF9: enables, ISS PMID:11118137
- MYB34: enables, ISS PMID:11118137
- MYB89: enables, ISS PMID:11118137
- MYB15: enables, ISS PMID:11118137
- CRF2: enables, IEA; IBA; ISS PMID:11118137
- ERF9: enables, TAS PMID:11487705; TAS PMID:9687012; IEA; IBA; 1 more
- bZIP7: enables, IEA; IBA; ISS PMID:11118137; ISS PMID:11906833
- SAC51: enables, ISS PMID:12679534
- AT1G49900: enables, IEA; IBA; ISS PMID:11118137
- AtMYB103: enables, ISS PMID:11118137
- AT1G22810: enables, IEA; ISS PMID:11118137
- SPL15 (squamosa promoter binding protein-like 15): enables, ISS PMID:11118137
- IAA20: enables, ISS PMID:11118137
- AT5G61890: enables, IEA; IBA; ISS PMID:11118137
- AT1G64620: enables, IEA; IBA; ISS PMID:11118137; ISS PMID:12475498
- TRY: enables, ISS PMID:11118137
- ABO3: enables, IEA; IBA; ISS PMID:10785665; ISS PMID:11118137
- bZIP43: enables, IEA; ISS PMID:11118137; ISS PMID:11906833
- HB22: enables, IEA; ISS PMID:11118137; IBA
- MYB101: enables, TAS PMID:11743113; IDA PMID:24278028; IBA; IEA; 1 more
- AT3G19500: enables, IEA; ISS PMID:11118137; ISS PMID:12679534
- RAP2.4 (uncharacterized protein): enables, IDA PMID:20031913; TAS PMID:9192694; IEA; ISS PMID:11118137
- AT1G35560: enables, IEA; IBA; ISS PMID:11118137
- BZIP9: enables, IEA; IBA; ISS PMID:11118137; ISS PMID:11906833
- AGF1: enables, IDA PMID:17277098; IBA
- AT2G28710: enables, ISS PMID:11118137
- ZF2: enables, IEA; IBA; ISS PMID:11118137
- MYB47: enables, ISS PMID:11118137
- WRI4: enables, IDA PMID:27337244; IEA; IBA; ISS PMID:11118137
- AT5G46010: enables, IEA; ISS PMID:11118137
- SUF4: enables, ISS PMID:11118137
- TGA3: enables, IDA PMID:8003690; IEA; IBA; ISS PMID:11118137; 1 more
- AGL57: enables, ISS PMID:11118137; ISS PMID:12837945
- VND7: enables, IDA PMID:17890373; IDA PMID:19088331; IMP PMID:19808805; IDA PMID:20488898; 3 more
- HMGB5: enables, ISS PMID:11118137
- WRKY70: enables, IMP PMID:17096590; IDA PMID:24104863; IEA; IBA; 2 more
- ERF15: enables, TAS PMID:10715325; TAS PMID:9687012; IEA; IBA; 1 more
- AT3G10580: enables, IBA; ISS PMID:11118137
- KNAT5: enables, IBA; ISS PMID:11118137
- ARF1: enables, TAS PMID:9188533; ISS PMID:11118137
- ARF14: enables, ISS PMID:11118137
- AT1G75490: enables, IEA; IBA; ISS PMID:11118137
- ZFP11: enables, IBA; ISS PMID:11118137
- NAC005: enables, IBA; ISS PMID:11118137
- WRKY42: enables, IEA; IBA; ISS PMID:10785665; ISS PMID:11118137
- bHLH11: enables, IEA; ISS PMID:11118137; ISS PMID:12679534
- MYB3R-5: enables, ISS PMID:11118137
- WRKY38: enables, IMP PMID:17096590; IEA; IBA; ISS PMID:10785665; 1 more
- FRU: enables, IBA; ISS PMID:11118137; ISS PMID:12679534
- AT5G51780: enables, IEA; ISS PMID:11118137; ISS PMID:12679534
- RGL3: enables, TAS PMID:11826301; IBA; ISS PMID:11118137
- AGL86: enables, ISS PMID:11118137; ISS PMID:12837945
- MYB73: enables, ISS PMID:11118137
- AT2G17410: enables, ISS PMID:11118137
- bZIP5: enables, IEA; ISS PMID:11118137; ISS PMID:11906833
- YAB3: enables, ISS PMID:10457020; ISS PMID:11118137
- WRKY71 (WRKY DNA-binding protein 71): enables, IEA; IBA; ISS PMID:10785665; ISS PMID:11118137
- MYB40: enables, ISS PMID:11118137
- NF-YC9: enables, ISS PMID:11118137
- SPT: enables, TAS PMID:11245574; IMP PMID:24004048; IBA; ISS PMID:11118137; 1 more
- AT3G10040: enables, ISS PMID:11118137
- BEE1: enables, IBA; ISS PMID:11118137; ISS PMID:12679534
- ARF16: enables, ISS PMID:11118137
- AIF1: enables, ISS PMID:11118137; ISS PMID:12679534
- OXS2: enables, ISS PMID:11118137
- AT3G61950: enables, IEA; ISS PMID:11118137; ISS PMID:12679534
- AT2G26940: enables, IBA; ISS PMID:11118137
- ZAT7: enables, ISS PMID:11118137
- CRF8: enables, IEA; IBA; ISS PMID:11118137
- MYB54: enables, ISS PMID:11118137; ISS PMID:9839469
- AT4G31420: enables, ISS PMID:11118137
- AGL72: enables, IEA; ISS PMID:11118137; ISS PMID:12837945
- AT3G13040: enables, IEA; ISS PMID:11118137
- CO: enables, IDA PMID:28526714; ISS PMID:11118137
- AT1G04880: enables, ISS PMID:11118137
- AP2 (Integrase-type DNA-binding superfamily protein): enables, TAS PMID:7919989; IEA; IBA; ISS PMID:11118137
- NF-YC6: enables, ISS PMID:11118137
- SPL10 (squamosa promoter binding protein-like 10): enables, ISS PMID:11118137
- WUS: enables, TAS PMID:9865698; IEA; ISS PMID:11118137

Genes annotated directly: enables, IBA (79):
AGF2, AHL18, AHL19, AHL20, AHL22, APRR8, ARR15, ARR3, ARR4, ARR6, ARR7, ARR9, AT1G02210, AT1G07520, AT1G10100, AT1G14490, AT1G29270, AT1G63470, AT1G63480, AT2G18750, AT2G24300, AT2G29065, AT2G36560, AT2G40435, AT2G42940,
AT2G45850, AT3G04590, AT3G10585, AT3G10595, AT3G12977, AT3G56220, AT3G61310, AT4G12050, AT4G17800, AT4G17950, AT4G22810, AT4G25320, AT4G25800, AT4G28815, AT4G31000, AT5G04395, AT5G24680, AT5G46640, AT5G49700, AT5G51590, AT5G57580, AT5G62110, AT5G62570, BPC1, BPC3,
BPC4, BPC5, BPC6, BPC7, ESC, GIK, HB23, HB24, HB25, HB26, HB27, HB28, HB30, HB31, HB32, HB34, MIF1, MIF2, MIF3, PRR3, PRR5, PRR7, PRR9, RR16, RR17,
RR23, RR3, RR5, SOB3

Genes annotated directly: enables, IEA (45):
LBD10, AT5G16100, AT1G49830, SHA, AT1G31150, SRS8, SIG2, SIG4, SRS4, SIGC, AT4G06598, AT1G58110, NUB, AT4G04555, SRS6, STY1, AT1G64800, AT5G21960, RL4, AT1G63040, RAP2.9, STY2, AT2G20100, WOX4, AT3G14880,
SIGE, AT1G10586, SHB, AT4G04605, SIGF, MYB21, AT1G15320, RL5, ATHB54, AT5G47290, AT5G32670, SIGA, AT5G01305, LRP1, ASL1, SRS3, AT5G24352, NFXL2, NFXL1, SRS7

Genes annotated directly: enables, IEA; IBA (12):
BEH1, AT2G20080, AT4G13040, BEH3, AT2G34010, AT4G04404, BEH2, AT1G29010, BEH4, AT4G28840, AT4G28811, AT3G32090

Further genes annotated to more specific terms (88):
AGL105, AS2, ASL15, ASL5, ASL9, AT1G02750, AT1G13940, AT1G22250, AT1G26620, AT1G33070, AT1G59920, AT1G59930, AT1G62970, AT1G69360, AT1G78170, AT2G01710, AT2G25120, AT2G41470, AT2G46490, AT3G02420, AT3G05700, AT3G06760, AT3G25910, AT3G43990, AT4G02200,
AT4G02880, AT4G11560, AT4G11930, AT4G11940, AT4G12750, AT4G23120, AT4G37435, AT4G38065, AT5G05800, AT5G09540, AT5G15060, AT5G26865, AT5G26990, AT5G27810, AT5G27944, AT5G35110, AT5G35120, AT5G64980, DI19, DPB, EIP9, EMB1789, HRB1, JLO, LBD1,
LBD11, LBD13, LBD14, LBD15, LBD16, LBD18, LBD19, LBD2, LBD21, LBD22, LBD23, LBD24, LBD25, LBD26, LBD27, LBD28, LBD29, LBD32, LBD33, LBD35, LBD37, LBD38, LBD39, LBD4, LBD40,
LBD41, LBD42, LBD5, LBD7, LBD8, LBD9, LOB, OCP3, PUR ALPHA-1, SPL13B, SPL8, SUVH1, YY1

Identifier: GO:0003700
Synonyms: DNA binding transcription factor activity; gene-specific transcription factor activity; sequence-specific DNA binding transcription factor activity
Parent terms: is a transcription regulator activity
Child terms with annotated genes: DNA-binding transcription factor activity, RNA polymerase II-specific (311); DNA-binding transcription activator activity (92); DNA-binding transcription repressor activity (30); sigma factor activity (7)
